Transcription factor: Plag1 (pleiomorphic adenoma gene 1)
Species: Mus musculus
Database: TFLink, small-scale evidence

Targets (6):
- Egr1 (early growth response 1): inferred by curator [TRRUST]; PMID 21858056, 29087512
- Fas (Fas cell surface death receptor): inferred by curator [TRRUST]; PMID 23690029, 29087512
- Igf2 (insulin-like growth factor 2): inferred by curator [TRRUST]; PMID 29087512, 11888928
- Nkx3-1 (NK3 homeobox 1): inferred by curator [TRRUST]; PMID 23690029, 29087512
- Tnfrsf10b (tumor necrosis factor receptor superfamily, member 10b): inferred by curator [TRRUST]; PMID 23690029, 29087512
- Trp53 (transformation related protein 53): inferred by curator [TRRUST]; PMID 23690029, 29087512
